Organism: Homo sapiens
Source: Harmonizome dataset TargetScan Predicted Conserved microRNA Targets
Set type: microRNA
Association: target gene-microRNA associations predicted using conserved miRNA seed sequences
Measurement: association by computational motif search

Genes (326):
SSBP2 PCDH20 USP15 FZD4 UNC5D TMEM167B KHDRBS1 CCNL1 FNDC1 CNPY1 SPOCK1 G3BP2 BEND3 CARMIL1 PHOSPHO2-KLHL23 AFAP1L1 SYNCRIP KLHL23 ONECUT2 BCL11A TCEAL7 OLFML1 UGGT1 TBL1XR1 TIGD6
ALCAM CSMD2 EGR3 KDELR2 VAT1L WDR47 TTC4 INAFM1 METTL9 FBXW2 EEF2K MEIS1 WAC RRP1B MECOM RTF1 YIPF1 SND1 MARCHF1 PPP2CA ATG2A ERN1 NRIP3 RNF43 VEZF1
GREM1 PEA15 FIGN FRAT2 CDCA7 RAB24 SLC5A3 CAMK2B POU2F1 POLD3 MID2 LEMD3 DNAJC8 CD2AP ZNF317 UVRAG ABRAXAS2 KCNIP3 TENT4A DTX1 AK5 AGFG1 SATB1 TRPC3 CACNA1B
XRN1 OSBPL10 CALM1 DR1 KLHL3 VPS13B DUSP28 ST8SIA3 CBX5 MADD SOX17 SIAH3 AFF3 ZFAND5 GNPNAT1 EEF1A2 RPL15 CLDN11 HS3ST4 UBALD1 FEM1C PLOD2 ATP2B2 BCL7A SCAF8
YWHAZ GFAP PIK3CG PAIP1 CLCN5 MBD2 CDC23 DTNA MGRN1 WDR7 CPEB2 JOSD1 FHL1 NAB1 DGCR8 KIF3A DIP2B TMEM109 UBE2F MYPN RAD23B LRRFIP1 PXYLP1 FSTL1 STIM2
CADM3 TIMP3 MAN1A1 CKMT2 MACC1 ZNF518B BCL11B TIA1 PAPPA KCNMA1 TPBGL POU4F1 PXDN ARPP21 TMEM260 MYT1L EML6 RBM15B KCND2 GPHN HOXB8 GPR20 MTCH2 ZXDA SMPD3
PPP2R2A SORCS3 TNIK REEP3 TRIP12 DENND4A DSG3 EPS8 GPR68 SFN TES ARCN1 ACTR2 CRTC3 GSK3B BDNF KCMF1 CBX7 NOLC1 SLC22A23 PREPL SLC12A5 SRPRA OAS3 AQP1
NEDD4L IL18BP NUDT11 ARHGDIA LRRC20 RGS7BP ELF5 JCAD FNDC5 HDAC9 HAPSTR1 PALM2AKAP2 ZMAT3 GAPVD1 TNPO2 PRR14L NIBAN1 FAM222A DNAJA4 SPATA18 ABHD4 FZD3 TMEM64 ZZZ3 TAOK1
CLASP2 PRCD NFYB EGR2 DLG3 ASH1L SH3PXD2A TRAPPC14 USP24 DICER1 MYO10 RPL23A IFFO2 GSPT1 GNRHR NUFIP2 KCNAB1 CASC3 MEF2C SHROOM3 ARL4D ZC3H7B ADAMTS5 MOSMO USF3
RAP2B TRIM41 DSEL AKAP5 DYNLL2 CANX MAP1B ATP8A2 TMEM33 CORO2A HMGN2 C2orf69 UBE2K ELK1 DAPK2 FAM222B TEAD1 TMEM248 CCDC6 DNAJC18 DDX6 GNAI2 C2CD2L IFFO1 ZFTRAF1
TMPRSS13 ZDHHC9 CLEC18A CNGA2 ZBTB5 WBP1L MIER1 ZFHX4 SMLR1 CPEB4 PPP1R16B DELE1 FNBP1L PLD3 CAPN5 SP3 WWP2 KIAA0513 SAMD12 CHST11 LUZP1 NUCKS1 IL13 BMF STRN
CAMK2N2 MAP4K4 AMMECR1 MTF1 USP7 NACC2 NAGPA SPTB RAB8B GRIP2 DLG2 FZD7 SMARCD1 VAPA CREBZF RORA FBXO33 ATXN7L3 STK38L SPRY4 ANKRD44 EPHA7 CAMK2A TNFSF15 SETBP1
TMEM178B NICN1 ITCH ERG SPRY3 CREBRF STK10 TSHZ2 HAUS3 CPD ILRUN TSPAN18 TNRC6B KLF13 MAPT CYP26B1 CREB1 RTKN2 XYLT1 GRIK3 JDP2 SRRM4 MKLN1 KREMEN1 N4BP3
ANKRD52

Set: hsa-miR-3166
Link: http://www.targetscan.org/cgi-bin/targetscan/vert_70/targetscan.cgi?mirg=hsa-miR-3166
